# duodenum (part 1 of 2)

Organism: Sus scrofa
Source: TISSUES (Jensen lab), experiments channel; confidence from 1 to 5
Aspect: BrendaTissueOBO

The first part of the small intestine extending from the pylorus to the jejunum.

Genes annotated directly: confidence 0, Array (3371):
SARNP, CCL2, KPTN, NR4A1, THEMIS2, YBX2, LITAF, TMEM92, NR3C1, ZNF274, LOC100153240, C15H2orf69, PLAG1, KBTBD3, BSPRY, RPP25L, ILKAP, EMC10, BRICD5, AXIN2, KMT5A, UPTI, BAP1, UNC13B, CLCN1,
FAM78A, ARSB, NTNG1, UBTD1, RANGRF, DSPP, MIB2, QRICH2, MED4, WRAP73, C6orf52, NR2C2AP, KCNB1, CEP57, TRIM3, ARL10, GPR132, ELMOD2, SPTY2D1, TMTC1, TSPO, BCKDHB, UTP14A, MFSD2A, OLFML2A,
SF3B6, ARL2BP, LOC100522130, POLR1A, DDX52, WWC2, CNKSR3, TTC1, ANKRD60, NECTIN2, CEP63, ZNF740, THAP9, DCP1B, FOXQ1, COP1, CCDC14, CEP131, MOK, CARM1, OTUD6B, EMILIN2, NEU3, KCNG2, MORN2,
SP7, CHMP1A, HECTD4, RIPK4, LOC100521140, RHBDF1, PANX1, SRM, FASLG, ACKR3, REV1, AKIRIN2, PCDH15, LOC102164650, MROH6, HEXIM2, ZNF250, MDGA2, STOML2, XYLB, ARHGEF11, TRAPPC12, CCDC60, NELFA, ADGRF5,
GPR55, RSAD2, TLCD1, MMAB, DDX24, HMCES, KLF9, ARMC9, PDE1B, SDF2L1, ABI2, USP35, ADPRS, PLCXD3, CEP43, MPP7, ARNT2, FRMD4B, CASR, CHFR, DAPP1, CD244, CLIC2, BTBD17, UBE2D4,
LOC100158011, HTRA3, SLC45A1, TGFB2, UBE2V1, BEX1, AMN, KCNU1, CUTC, ANGPTL7, LOC100153340, SLC49A3, CRTAC1, PDYN, ERCC4, CSNK1G2, FCN1, PIEZO2, STEAP1, NKAP, C2orf73, MCM3, DMXL2, ATP6V1B1, ZFYVE9,
TRIM15, HIBCH, ZNF142, XRCC1, ZWILCH, IFIT1, VANGL2, DVL1, STC1, LRRFIP2, A0A5G2R0J5_PIG, DUSP19, MTM1, STING1, GARNL3, SUGT1, I3LND9_PIG, STK40, GAREM2, HOXA4, TMEM79, DISP3, RGS18, POLR2J, AKAP12,
UPB1, SOAT1, VAV3, CUL7, NUDT17, ANXA8, VIPAS39, STAB1, ARL4A, ARMC7, CORO1A, ENOX2, B4GALT2, PPP5C, NTMT1, TTC27, ADI1, NCF4, TMEM116, KBTBD8, OR51E2, E4F1, GRP, SP4, GPSM3,
ssc-miR-2366, FOXA2, PTGES3, RRS1, EPHA1, CADM2, MYCT1, IL33, LOC100157017, POLR1E, RGR, SKA1, DMRTB1, SPATA13, AGBL5, HOXB6, ARHGEF25, ARHGAP29, RMDN3, NDUFB4, SIX2, ANKMY2, CPT2, PRKCG, STRADA,
HYAL2, A0A5G2QK97_PIG, HAT1, FZD6, INSYN2A, KIF26B, IDO1, AK1, NUTF2, TAF11, SLC26A6, UCP3, PIP4K2B, TRAIP, SMC5, URB2, ATP6V1F, CCDC126, MOCS3, PLA2G1B, NUP107, RNF26, ZNF839, SSBP3, KCNE3,
PCDH1, TTC9B, LOC100627167, CARD14, STX1A, MAP2K6, TMEM140, C1orf112, AQP3, SORCS3, GSS, F1RWE6_PIG, STX6, PEAR1, LIMD2, LAMC3, ZNF76, CEACAM16, FXR2, GRAMD2B, TCEAL1, ZNF689, H2AC1, ITGA8, ITGAL,
TFPI2, ARHGAP39, LHX6, SMUG1, PAQR3, ZNF684, PPP1R3C, ENDOD1, SEC31B, KIF23, PKN3, NAGLU, CARS2, SGIP1, MSX1, ARHGEF7, FBXO6, SLC45A4, AZGP1, FASTKD2, CENPW, SCAF1, STARD5, SOD3, GNPAT,
ATOH8, BAIAP2, PCSK1, NSMCE4A, ARHGAP24, USP5, CLIP3, PRDM10, MATN2, COQ8A, EMC9, HTT, ANKRD42, LOC100156766, MTFR2, LHFPL7, ADAM22, MAGI2, QRFP, RPAP1, KLF1, EGFL7, GRM7, SFTA2, EEF1E1,
SUN1, ISLR, OLIG1, ERMARD, NSMAF, DNAAF2, SV2A, DHX29, CHI3L2, GULP1, ADAMTS20, ZSCAN26, MSRB1, PHF1, CACNA1E, KCNT2, PRKG1, SMARCE1, SCN3A, QRFPR, ABCB9, POLG, ZNF697, LOC100152428, CILP,
DOP1B, MGAT2, GMPR, FLAD1, GSDMD, ZNF79, ARSG, RITA1, AKT2, EPHB4, LRP2, MAP6, RASSF5, MAFF, ANK1, PLAUR, POLE3, CEP20, PLEKHG3, CXCL10, PCDH19, GGH, A0A287BRI2_PIG, PML, IGFBP2,
CD8B, DYNLT3, THG1L, S100A14, BLVRA, LOC100157955, TARBP2, NHSL2, PIF1, EDEM2, SIGLEC5, ssc-miR-155-3p, GGT5, ZC3H4, TIPE3, UBE3A, HS6ST2, NDUFA8, XCR1, STRIP1, NMT2, TRIM44, DDX4, KLHL13, PREPL,
ADGRL4, NSD1, RAD17, SIRT1, FUT1, RPIA, RPL38, P2RX4, P2RY12, CDC6, ZCRB1, TMEM126B, FKBP7, RPA1, ZBTB35, GALP, AEBP1, HMX3, SDCBP2, CD101, CDK2, ZEB1, STARD4, THAP5, LRRCC1,
SNRPD3, PLAT, SKAP2, PLEKHS1, ZFYVE26, NMUR1, ZNF428, MEOX2, RUVBL2, TAMM41, IGSF9, BLOC1S6, CEP76, HSF2BP, MINDY4, TREX2, UNC80, TRAF3IP3, BCL6B, HSPBAP1, RARA, LOC110259162, CCM2, LYPLA2, ROR2,
LDB2, UNC13D, SPATA20, RBM12B, AKNA, EFCAB7, NOP9, RNF121, BDKRB2, ZC3H3, TSPO2, PTPRH, MNMIP1, CCDC33, LOC100520042, PLD4, LEMD2, ERCC6, PUS7L, ADAM12, CYP4A24, NEURL1, MCHR1, SIPA1L2, LIN52,
TUBGCP3, FSCN1, WNK2, IGSF11, ZER1, KCTD12, CAMSAP1, NFRKB, SCN2B, PDIK1L, HSD17B2, GDF11, MEGF8, MAGI1, METTL24, LDLRAD3, EDAR, BCAR3, SLC25A20, OBP2B, EMX2, HABP4, DPM2, RNF157, DNHD1,
PHYHIP, NRIP2, CSPP1, SPG21, YDJC, DOK1, TLCD3B, CCDC71, PIK3C2G, MON1B, RPL22, CHRNA9, TNFRSF4, TMUB2, SMAD7, KCND2, NDUFAF3, SLCO1A2, DHODH, ZNF48, SEC13, PMM1, ELMO3, SPNS1, HCST,
OSBP2, FBXO48, MC3R, ZNF318, WAP, TAFA3, DCAF10, C12orf10, MMP23, SMN1, IRF2BP1, TSSK4, APOOL, EZH1, K7GLM8_PIG, DCLRE1B, CSF2, ACOT6, C11orf80, LRWD1, TATDN3, RCC1L, SLC60A2, ANKS3, TMEM234,
ZNF182, CLYBL, TRMT10B, NCAPH, PHF10, TPPP3, FTSJ1, DCTN2, GPR68, TTLL10, RASIP1, UBA7, STEAP4, PTRH2, MAP3K8, LOC100523624, MYO5C, RASSF1, UROD, RECQL, DIS3L, CXCL13, C1QTNF3, TAF10, BICDL1,
CEP170B, SESN2, HSDL1, ETFRF1, RASGEF1A, LRRC66, FYB2, TFEC, TBC1D14, PFKFB1, IL17RD, TRDN, DNAJC9, ZCCHC8, OXNAD1, PLP1, TBC1D16, CCL24, PCMT1, LYAR, PSMA2, P2RY10, THNSL1, KLHL5, TGS1,
ACTN2, ANKS6, OTULIN, NOP2, CENPE, CHL1, NGFR, GP2, LOC100152566, KANK1, POMT1, CRY1, TUBB1, TMEM242, STX11, ERFE, RRH, CGREF1, EXO1, PSEN2, CCDC137, GREB1L, SFRP2, APLP1, PIBF1,
AGTPBP1, TMEM239, FOXM1, RNLS, GOPC, GUCY1A1, TTR, GNL1, GPR173, MIDEAS, ARHGAP18, BICD1, BBS4, POLE, TMEM255B, GRAMD1A, LOC102167001, AP1AR, YKT6, MPLKIP, C5orf15, VRK3, SETD9, SLC24A2, SLC2A13,
OGFOD3, ZNF629, LETM2, WDFY4, SLC25A28, RIMS1, STX12, IGF2BP1, PABPN1L, UBN1, UTP18, F1RXJ8_PIG, TRIM65, GABPB2, NLRP6, SGCA, MRE11, GIPC2, PAK1IP1, ADAMTS15, TMEM213, LRATD1, LOC100620339, DIO2, LSAMP,
PIGL, TRAF2, VASH2, SETD6, PAQR5, NIN, CNOT10, CNIH3, LOXL2, OTOS, CAMSAP2, MMP16, SYNJ2, NDUFA3, SLC26A7, CDC42BPB, PEX2, CYSRT1, PEF1, MCCD1, EML2, TG, ZBTB26, PRKRA, RBFOX2,
RABGGTA, PAQR4, CAMK1D, LACTB2, NCF1, PTPN22, BACC1, ITIH2, FAAH, ABCF1, DOLK, SYT9, A0A5G2QZ01_PIG, MOCS2, RCBTB2, ZNF2, ATXN7L3, KCNQ4, SGF29, KLHL32, ITGAE, ADGB, DDX31, MAP7D1, CCN1,
LOC110255204, HDAC10, RAB11FIP4, NUDC, SPHKAP, CDPF1, C19orf12, HSF2, WDR77, CGNL1, ANAPC15, PRRC1, PRIM1, CCAR2, MIRLET7A-1, SGTB, RHOF, PIN1, ABHD14A, SLC35E4, SLC25A25, GEMIN2, FAM234B, HOXC13, MICU3,
KY, DGKZ, ZBTB37, DCLK2, PPP2R5B, DBNDD1, EML3, FAS, MGME1, PELI2, ORC1, TRMT9B, ATP2B3, LRTM2, ATP6V1G2, CXCL11, KDM6B, TP53, MCAM, LAMB2, IFNAR2, TUBB2B, LMBR1L, ADGRB2, AP1G2,
TTC24, SHPK, CTPS1, MRPS5, ZNF174, ECHS1, PIANP, FAM149B1, BCL10, CNTN1, P2RX6, AGTR1, HMGB3, SCNN1A, CDH22, GRB10, TCF15, LZTS1, CYP27A1, CDC20, ABCG1, DOCK11, SEC14L2, RBM24, EGLN2,
INTS5, SNAPC3, PICK1, SLC38A10, USP28, DPH1, ZMAT3, KCNJ11, PFKFB4, THBS2, ZNF648, MREG, F1RXJ3_PIG, CYB5D2, FES, NPTX1, LLPH, UPF2, BUD23, MIR196A-2, PDCD7, OSBPL6, TMEM160, MYT1L, KIF3C,
DENND3, TMEM208, MPHOSPH8, PPP2R3A, MAST2, TLR6, LRSAM1, REC8, ASCL4, ADNP2, BLTP2, RHBDF2, PGAM2, RAB3B, TOMM40, COPS8, ARSL, MTFMT, DUS1L, NFATC2IP, RAB37, CCNQ, RAB38, SERTAD1, PRMT7,
PIAS4, F1S1H9_PIG, FNTB, CD34, SLC16A13, FRMD1, MIR192, DDX51, GSE1, KCNK15, DNAJC28, CCDC74B, ZNF7, RPS27L, NUDT5, DHX40, GLE1, A0A287B4H3_PIG, SEPTIN9, KCP, ESRRG, ZNF671, ACOT9, FANCG, CIB2,
ODAD4, NOL10, SPNS3, TCP11L2, WDR46, CCN5, NEK8, ABL1, CHST12, BCCIP, DIRAS3, ZNF467, SMARCD2, MIR484, ssc-miR-365-3p, SLC22A15, CFAP58, VAT1L, LINS1, ADRA1B, ZNF175, RAPGEF5, PHKG2, CD248, EVL,
TAF13, DPF3, FABP5, TSPAN33, LOC100514860, OMA1, SH2D3C, SKAP1, LPCAT1, PTPN23, SLC11A1, ZNF277, VIPR2, MRPL46, SAMSN1, IL21R, POLR3F, PHACTR2, WDR45, K7GSB8_PIG, BUB1B, COLEC10, CYP2U1, GNG14, NDUFA10,
LOC100512926, UBR7, GPC1, ZFP1, DLGAP5, POLR1B, VTI1B, ABCF2, AARS2, MIGA1, MMP13, CTNND2, NEFM, SGO2, HK1, ZNF184, SERPINB5, MASP1, GNLY, LACTB, CCNE1, PIPOX, TMEM44, HMGCL, LOC100518330,
SHE, DPH5, DISP2, EXO5, CIITA, RAB11FIP3, BLOC1S5, SSU72, EIF2D, MAP3K20, ADAMTS19, SMPD1, SFI1, CLC, RCAN2, PLCB2, SHROOM3, IL15RA, ETV1, PRR15, LOC100513362, HMX1, RTRAF, PLCE1, LOC100510975,
DCLRE1C, TUSC1, DCTN3, BTBD8, RASL11B, FAM53C, PLAU, NMNAT2, LOC100524737, STRIP2, CRB2, FGD5, SLC75A1, SCML2, TIMM29, CA12, C15orf39, MR1, PLAAT3, PCYOX1L, CHMP6, SPATA17, TMA16, SDAD1, PACSIN1,
TNNI1, DPP10, PDX1, WDR37, PDE7B, SELENOO, FAP, HYKK, SLC47A2, NPM3, GEN1, RP1L1, SLC30A8, CARHSP1, ITGB1BP2, SLC25A47, RPUSD3, POLDIP2, SCIMP, SMARCA1, POU6F2, DUSP13B, VPS26C, A0A5G2QKY7_PIG, HELQ,
LMX1A, ADAMTS4, BHLHA15, ASPM, SLC35A1, ITGB3, UST, BANP, NAGS, RASA3, IL22RA2, MYCL, ZAP70, LOC100153719, TMEM151B, LRRC32, TPT1, LSM11, ARHGAP45, EXD3, MRPL12, PPP1R3D, ABCA1, GLMN, CTSL,
LDB3, LOC100737988, ENTREP2, DBNL, COL8A1, EYA2, TLR9, PRSS22, GLRX3, SLC4A1AP, FBXW8, NEGR1, SNX16, SHARPIN, FIGLA, CHCHD10, HAX1, CPEB1, EXOG, LOC641352, USF2, KIF14, ATG2A, STK10, CARD19,
REEP1, PCGF6, HAUS7, HOXD3, SGK2, ALDH4A1, DNAAF8, ANTKMT, MGRN1, ENPP5, NDC1, RFX5, FHIP2B, MID1IP1, PRKD2, EXOSC6, PVRIG, KCNJ2, ABCA3, PLIN4, SERTAD4, SNRPE, TKTL2, SYNGR3, RILPL2,
PSMC2, TSHZ1, MIR184, THAP4, PHLPP2, BAK1, CLCF1, ZNF423, ZSWIM8, CD274, FAM3A, EIF1B, DTL, MED10, SLC27A3, DNAJA4, KDM8, F1RF63_PIG, GNL3, CCDC88A, APEX2, ZNF146, SNX25, NGB, MSMB,
NKX3-1, CA10, GORAB, KIFC1, CEP89, LRP12, NEDD4, RUFY3, RNF222, CCDC59, MRPL28, LGALS7, GAA, HLF, NDUFS5, MIR95, C12H17orf75, POFUT1, ADRB1, ICA1, MIR2411, MYBBP1A, DEF6, GYPC, ARID3B,
ZNF26, RSRC1, ATL3, NUDT1, DUSP3, RRP9, UNG, TRAPPC2B, TPST2, PTGR2, NCAPD3, NPFF, MT1A, MMP12, SPC25, RINT1, DNTTIP1, SYNPO2L, MEGF11, CSPG4, HLX, MRC2, TRIO, COL9A2, DCAF13,
ZNF613, RNF144B, PI15, SELENOS, ZNF541, THBD, TEX9, CFAP20, GNB1L, DNAJB14, HAMP, SLC8A2, RDH5, COMMD3, ACER2, SLC68A1, TLE1, SPRY4, BCL7B, IL7R, CTBP2, EXOC6, SALL2, TUBGCP6, TREM1,
WDCP, ACTR6, IGFALS, OASL, C12orf65, TRIM62, ABCA7, CACNB3, KCNG1, LOC100154979, LDLRAD2, GZMM, PRADC1, PJA1, TIAM1, LOC100152206, METTL21A, ZNF436, MPI, ZNF511, CLSPN, METRNL, RTF2, PDE10A, ZUP1,
LOC100153093, S1PR3, TBCB, NCALD, PCSK4, SERPINA5, ZC3HC1, TFPT, ATG12, THTPA, PRXL2C, PTRH1, CLDN1, PRRT2, SCNN1D, EVI5L, GGA2, MAGEF1, PTK2B, MIR504, ZC2HC1A, LNPEP, DEGS2, TYW1, TOR4A,
SLC19A2, TNFSF12, HNMT, RAD54L2, CNST, PTGER3, ATP1A3, ZNF45, RNF135, MID2, DSG1, LZTR1, PGAM5, CCDC12, INKA2, ANKZF1, ATG14, MRPS11, ZNF395, DNAJC22, LOC100525346, UNC119, PGAP3, AKR1B1, PDE12,
WDR76, PTOV1, THAP3, THAP7, GON4L, GDF10, PPP1R13L, AKT3, TNS4, CSRNP1, A0A286ZW56_PIG, A0A5G2QVQ2_PIG, NCKAP5L, MTRR, FDXACB1, A0A286ZHX0_PIG, ORC5, ALDH1B1, SLC25A21, SLC12A7, FHL3, VAMP1, RRM2B, MANBA, ZFPM2,
C1D, CELF1, SFXN3, PPP1R9B, GUF1, CYP2C293, NCCRP1, TMEM67, NOL6, ATP10A, IL22RA1, TBK1, AASDHPPT, UBE2L6, NEURL4, RFC1, SEMA4F, LOC100152940, FGF10, XPNPEP2, PLIN3, LAMC2, FBLN2, SLC35F6, MDK,
WNT9B, NTRK3, CRTC3, COPS9, ROBO4, MIR99B, E2F6, SART3, HRH1, BOD1, MTMR4, PIGQ, VEGFD, DNAJC6, MIR107, SULT4A1, MIR652, ACOT8, CEP97, CDC25A, NUP93, WDR3, LPAR4, KLHL14, XRRA1,
OGG1, DZANK1, SMIM19, ZBTB1, BLTP3B, MRM3, MAIP1, PLPP7, HDAC8, CAPRIN1, EMID1, TRIM66, TMEM220, PLA2G3, SMCP, SENP2, A0A5G2QQM5_PIG, GSTCD, KLHDC2, SYNC, EFS, NAA30, RNF152, MATN1, PLCG1,
CSMD1, EEIG2, RAD51AP1, DIPK2A, JADE3, C9orf131, CALHM6, TAF12, PYM1, LOC100153366, TYW5, DCHS1, EPDR1, NCKAP5, RUSC1, FBLN5, NRDE2, GALNT16, KIAA1217, NAPB, DBP, AACS, ZNF410, CECR2, FBXO25,
WIPI2, MIR27A, AGAP3, CP, TRMO, NEXN, LONRF1, MYEF2, CEP135, DNM3, SBSN, CELA2, GAREM1, MAML2, RFXANK, CYSLTR2, VPS18, SKA3, RHOBTB1, EMILIN1, RBM22, PIK3CD, CTRL, SLCO5A1, CFAP65,
CA11, GLT8D2, FCRLA, ARHGEF40, HK3, CCDC15, FIBIN, TUB, RECQL5, PRPSAP2, TAMALIN, RBM19, KIAA2012, WDR33, LDLRAD4, SDCCAG8, SUGCT, LHX2, UNC45B, DNMT3B, NUBP2, RAD18, FAM131C, TAB1, TMEM129,
FGFR1, WDHD1, ZNF792, EXOC3L4, CELSR3, ASXL3, GPATCH1, ZDHHC23, TSR2, ENTPD8, ATP8B2, FBXL18, SLC2A7, MYO18B, A0A287AP59_PIG, JMY, ZNF777, DKK2, CCR5, LCN6, PAX2, IMP3, SRRD, ABCA9, YOD1,
SP9, TRPC3, ZNF674, SLC41A1, TMCC2, HMGB2, RPTOR, MEPCE, FOXL1, BLMH, TACO1, FTH1, SH2D1A, ATXN7L1, PLPP6, LRRC3C, PRIM2, DDX56, KIAA0586, ERMAP, TLL1, LOC100157987, ELAC1, NRXN2, KCTD11,
PKIA, CD226, ARHGEF28, ABL2, POP4, USP2, NEURL3, AHSG, PALMD, ZNF711, TRIM41, CLIP2, PHF23, CSTA, KIF3B, DENND11, RBPMS, THUMPD2, KCNQ5, PRICKLE3, LOC110259080, HSD17B7, TMEM198, DBH, TAF5,
LOC110258722, NAA16, POU3F4, MOB3C, HMGXB3, IL17RC, A1BG, MRS2, IMPDH1, SYT11, RANBP6, STBD1, RASSF4, ADAM15, ADD2, GCKR, FAM89A, FKBP3, CYP21A1, LRRC73, TMEM158, SMO, METTL2A, BMPER, LTBP2,
TRIM13, PDZRN4, GRAP, ARRDC3, MN1, MBD1, NKIRAS2, DNAJC12, PLEKHH2, ITGA11, P3H1, GDAP1L1, CD99L2, SOWAHB, ITGB7, WDR91, RNASEK, JAG2, THNSL2, PFDN2, MSI1, NEDD9, PCSK9, BRPF3, TBX19,
TINF2, ACE, GFER, LOC100157391, OMD, ZFYVE27, LOC100517649, TIPIN, NADSYN1, PHF14, SLC39A1, I3LA07_PIG, PPEF1, ZBTB16, SPOCK2, CCDC120, GTF3C1, METTL13, SGSM2, ZBTB10, AFG2B, SCARF2, ZFAND2A, USP21, CHCHD4,
DLEU7, SUMF1, EBPL, LY9, GFI1B, INO80E, TMEM237, DDX20, SPTLC3, CA13, CD2BP2, POLD2, NDP, SIT1, LMF2, NHSL3, TTF1, XPNPEP3, SFT2D2, PTPRZ1, GATA2, MAGOHB, MOB4, COMMD1, SLC25A40,
TGFBR3, ADAMTS5, SMYD1, ABHD18, SNRPA1, VPS16, GPR108, CADM4, WDR31, TGFB1, NPHP3, ZDHHC2, BOLA1, CUX1, PROCR, TRNAU1AP, MIR214, BMP3, JPH1, SCN8A, RAPGEFL1, CLDN23, NPRL3, KRT10, SOST,
TRUB2, PHC1, SRPK2, ITFG2, POU6F1, VANGL1, EPHA5, FAM78B, MLX, POLR3B, CIART, SAG, DPF1, RWDD2A, TRPM6, CCNYL1, GAR1, LDLRAD1, ACAD10, NOB1, PYCARD, SNTB1, TTC23, C16orf58, ME3,
TIMM10B, B9D2, FAM76B, ESS2, NDOR1, JAM2, NME2, CLCC1, SCML4, KLF8, R3HCC1L, BCS1L, GNPDA2, INTS13, IL34, CMTM7, CTNNA2, NDUFB1, MMRN1, ORC6, NUDT6, PAK3, AP5M1, BHLHA9, PRR35,
SATB1, TUBGCP2, ZNF346, TBCE, EIF2B3, BICD2, CHD7, FUT9, RBM42, RAI2, METAP1D, PKD2, ZNF385A, IFT122, PAFAH1B3, STARD10, NANS, CDC40, ZFHX4, CCN3, TTLL3, NKX2-1, MSH2, NEIL1, NEUROD1,
I3LQ36_PIG, ARHGEF39, FKBP1B, CASS4, SKOR2, SDR42E1, GLI4, EMILIN3, PIAS3, STK32C, FBXO40, BCAP29, NOAZFP, VMA22, FGG, POPDC3, NTPCR, ITPKC, NCKIPSD, EIF4E2, CEP85L, CACNA1I, SCG2, GLMP, MIR411,
PPL, SERPINA3-2, CLK3, C20orf27, EFHD1, TTC39B, SLC12A9, CTTNBP2, THEMIS, C5orf34, ZNF606, C12orf29, PTCD3, ADAMTSL4, WFDC5, NOS1AP, ABHD11, NEDD8, PKLR, NRAP, RFFL, MAST4, LOC100157785, HOXB3, FAM181B,
DDX23, PMS1, CGRRF1, LOX, SLC26A2, PRDM15, PLXNB1, PILRA, MAMLD1, CENPP, DMAP1, CYP2B6B, HES6, SLC66A2, RNF40, KLHL1, KSR1, IGSF1, AKR1C1, MICALL2, PYGB, CRNN, NOLC1, UIMC1, SYT1,
KYAT1, RABAC1, RWDD1, F1S1S3_PIG, PSMD9, TBC1D17, NTF4, SCN4A, REM1, UBAC2, LOC100515166, TMEM185A, LOC100737912, ENGASE, PROX1, CASP9, CLDN11, ASAH2, GAS7, RCL1, KNDC1, ACAD9, STARD13, ARHGAP4, CXorf38,
SNRPC, FNDC4, PRRC2B, FMNL1, ECHDC3, RENBP, FAM13C, TOMM34, PRRG2, ADHFE1, COL4A4, KLHL35, TBX15, PPME1, GTF2H3, MLH1, LOC100521562, PARVG, SPRY2, CD1E, DGKE, DYNC2H1, SNX18, CDK11, MIR30D,
VGLL4, FBXO17, ALG12, DRD2, PPP1R3G, RASGEF1B, CUEDC1, CSRNP3, SOHLH1, FGFR3, ADAT2, TUBE1, SUMF2, GPT, IL25, IKBKG, IFRD2, NUF2, SLITRK5, ASB15, ENO4, JUNB, SLC18A1, LETM1, CALY,
PHYHD1, ICMT, HAVCR1, LOC100622424, PLCD1, A0A480RQR3_PIG, CNTNAP5, ATXN7L2, DPF2, MLST8, ZBTB48, C3H2orf42, INPP1, CORO2B, NEURL1B, EMCN, LOC100152710, IPO4, ORAI2, FAM217B, EXOSC3, BPIFB2, DMRTA2, POLR3E, NUCB2,
SOBP, CD40, PRND, RAB11FIP5, INTS2, SPCS1, C4orf33, NOPCHAP1, KCNK6, UBE2J2, SSX2IP, MKRN2, TUBGCP4, PLIN2, CYB5R3, UBE2G2, PPIL1, TTC38, SLC30A3, JAM3, BPIFA1, LIMCH1, SNX10, MYO7A, PMEPA1,
ATP1B2, LGI3, FHL2, LEPROTL1, KIAA1958, MIR187, FRMD8, KIAA0408, SOCS7, PLEKHM2, NOL8, SLC25A33, CRELD1, CXCL9, TRNT1, FLOT2, A0A5G2RGZ8_PIG, SPART, ANGEL2, COL13A1, GADD45G, TAF1B, CNTNAP1, SPP1, FBXO5,
ARHGAP36, ABCA6, SIK1, CAPRIN2, SMC2, IMMP2L, TSR3, HP, F1RN91_PIG, IKBIP, TSC2, MSR1, ATR, JADE1, MUSK, SLC26A1, PLK2, ERCC8, ZNF583, SEC61G, SLC26A5, PITX3, USP47, MSH5, RPL17-C18orf32,
HEXIM1, AEN, MED25, VILL, ADAM8, MED7, GPX8, GLI1, GGPS1, CCDC66, ARHGAP27, INHBA, SAV1, TSEN2, LRRTM3, PKDCC, TARS1, E2F3, C2CD3, SELENOK, TTC9, TNXB, SCAND1, ADORA2A, EOGT,
NLRP7, RBBP9, CLEC3B, PRPF31, RWDD3, ZNHIT6, NTN4, SEMA3A, PRICKLE2, CUL4B, PELO, CBFA2T3, CCL21, IFT43, HEBP2, L3MBTL2, MDFI, P3H3, PCGF1, TRIM21, DNAH12, INTS7, LOC100513517, OR6V1, APLF,
NXPE3, ADAT1, TOP3B, IL33R, OBI1, ZNF366, RAPGEF4, LOC100623999, DGUOK, TRAF7, DBF4, LTBR, KCNE5, CDC37L1, TAF1A, SLC25A32, BACH2, GRIK3, NMRAL1, CTCFL, CCDC9, SRSF12, SPACA4, KCNK17, MRPS24,
MTERF3, SUOX, LOC100624131, SLC7A2, GARIN5A, RBP1, MIR212, TMEM145, CHPF, PDZD11, CCL22, MRPL22, SAE1, NAA38, PRELID2, C4orf19, NDUFA5, MIR149, PHTF1, MIR98, FUBP3, RNF6, GET1, LEF1, NPW,
TMEM117, NPLOC4, A0A287B8J8_PIG, CCNJ, BARD1, TSPAN11, PTTG1, F1S6S2_PIG, RBM23, CTDP1, ZNF655, A0A5G2RBJ3_PIG, RAB26, POFUT2, RUMY1, MLKL, ZNF354B, VPS4A, ACKR1, HPN, INS, KIF20B, SNX11, MIR324, PUS3,
NME3, NIP7, SEMA3D, TMEM26, TRAPPC11, LIPE, HIPK3, UTS2, ZNF34, C6H19orf33, SUSD1, ELMOD3, TFR2, ZC3H6, CNOT6, ZNF582, ARHGAP11A, TOR2A, EDARADD, A0A5G2QG23_PIG, MMP24, TIMM8B, EVI5, ULK2, LIMK1,
RPS11, FGF23, ABHD10, A0A5G2QIM0_PIG, PSD3, SMURF1, ADGRB3, NUDT19, CTF1, PRKAB1, VAV2, TMEM101, LOC102158088, RIPOR2, PTPRU, LOC100154042, PTCRA, TMEM132B, IZUMO1, PPFIBP1, MCM9, LOC106507518, RXYLT1, HSD3B1, KHDRBS3,
TUBD1, DCLRE1A, MAPK10, NSUN3, DHX36, ELK4, PALB2, GNA14, NSFL1C, PGM3, CAPN3, SCN5A, OXSM, OSGEPL1, DACH1, GRHPR, MACO1, PPP1R35, PTCD2, TMF1, PIGH, CABCOCO1, ZNF451, CADPS2, ZNF287,
ZSWIM5, DTX3, LOC100512210, COL4A1, NSRP1, EPHA8, PAEP, SMYD5, NDUFA1, CYP7B1, FLYWCH1, SLC35F3, COL15A1, UTP6, TFEB, EME1, CC2D1B, DIPK2B, RNF123, I3LM43_PIG, NUB1, MGAT3, AMER1, CLDN5, KIAA0040,
TBC1D2, RIMS2, RDH14, ADRA2B, FOXA3, BLM, BCDIN3D, ARSJ, CALHM2, NMI, RAB36, PM20D1, XPA, TIMM22, UCK1, ATOH1, SLC35F1, LOC100156062, SLC18A2, RTN4RL1, TUBA8, CDH13, STRN4, FJX1, TACC3,
ABRACL, KIF15, PALS2, FOXJ1, HOXB4, AMIGO3, HOXA2, AP4B1, TTBK2, CHDH, RHOD, GPC3, TSTD3, FAM3D, MAP1LC3A, LYSMD4, FKBP14, PKD2L1, BRMS1L, CACNA1D, SYNDIG1L, MANSC4, USP36, GALNT5, GSG1L,
DCX, C1QTNF7, KBTBD7, IFI35, PCK2, CAPN6, TCERG1, ZDHHC7, MAN1C1, NUDCD3, MSANTD2, STRA8, CCDC28A, MARVELD2, MCRS1, LOC100516631, SLU7, THYN1, CAMK2N1, BTBD19, GPRIN1, C19orf54, CLN5, RNF44, USP19,
ISG20L2, GFRA4, KIAA1143, CMPK2, HSD11B2, PXDN, BNIP1, MRPS18B, LOC100519473, MIR34A, CNPY3, NALF2, GEM, MYLIP, MST1, CHRD, GMPS, KLC4, ZRANB3, ADORA3, RABL6, GPN1, CDK3, RAD52, SMAD6,
TPRG1L, VENTX, AK4, KIAA0513, ACKR4, PKP1, CHAC2, DYRK3, TFIP11, RPRD1A, FOXE3, CHD1, KAT2A, SORCS1, SUV39H1, SMG6, NEK1, INF2, SH3GLB2, MRPL10, GTF2H2C, TGFA, ZFP92, DNAJC17, C2CD2,
SOSTDC1, REPS2, LRIF1, NR5A1, SERINC2, PDZRN3, MRPS25, SNAP91, OPRK1, TCF23, TINAGL1, DFFA, GPR15, KATNB1, TYRO3, CERT1, PLAC9, ssc-miR-139-5p, PITPNM3, GCC1, USB1, DOK5, SOX13, LOXL4, SOX21,
UXT, B4GALNT1, LOC106504189, CDIP1, SPRED3, EFNA5, TBC1D12, EIF2AK1, PLCH2, CAMKK1, MESP2, SLC66A1, AGTRAP, SPRYD3, AMBP, DST, TRIM68, NID2, ADCK1, ISOC2, PEX12, SLIT2, NHLH2, VSIG1, PIP5KL1,
CCDC24, PDE7A, CDADC1, GPD1, DNAJC2, CYBC1, DHX58, MAGEB18, FBXO39, RELN, NEU1, TRPC4, RIMBP2, CNP, CBLC, RIPOR1, COL8A2, GNRHR2, HAVCR2, VSTM2A, SLC1A7, CEP290, F1S6W1_PIG, TMEM204, TIMP4,
TCEANC2, GALNT11, CYSLTR1, HACD4, QRSL1, ARHGEF38, C14orf119, ZBTB7B, F1S975_PIG, PIGX, LHFPL1, CENPQ, PDP2, SLC7A1, ZNF438, P4HA3, PRPSAP1, ZNF831, KDF1, CHRDL2, FASTKD1, SDHD, GPRASP3, ZNF787, VDAC1,
PIM2, PHYKPL, NSUN4, MRPS27, FGF9, BCAS4, RMND1, TSTD1, PPID, FMO1, MYPOP, QPRT, RPS27A, MDC1, SSTR1, URM1, FZD10, QPCTL, SELENOM, WBP2, RAF1, HENMT1, KIF2C, LAPTM5, LANCL1,
GABPB1, SPATA3, SP6, NANOS1, GLP1R, ISM2, SORBS3, JPH4, THSD7A, MYO19, TRIM4, TTC4, PPP2R5D, CDH12, ANOS1-2, TFE3, SACK1F, HINT3, DUSP28, ADPRH, SRCIN1, SLAIN1, NAGA, SNX33, WRAP53,
HSF1, RRN3, VPS11, ZNF770, C2CD2L, TDRD1, MAD2L2, MMD, LOC100739490, TRIB3, ARK2C, PTPRB, ACOT7, CADM3, MTAP, NXT1, NCLN, FAM117B, TLK2, CDKN3, REXO1, FGD2, MDFIC, F1RYH2_PIG, LOC100520342,
ALG14, CNTN4, DNAJB4, TATDN1, RSPO3, GSTZ1, OTUD7B, MINDY3, AP4S1, SYNDIG1, LOC396787, C5H22orf23, SIRT7, ZCCHC4, MYRIP, CRYAB, MICALL1, SYTL1, XKRX, GLI2, PITX2, PPARGC1B, MRPS6, ALKBH4, ABHD1,
NOSTRIN, APH1B, I3LLG5_PIG, FAM178B, CCN4, AGAP2, SEMA3G, MARK4, ALDOC, SHISAL1, LOC100513863, MCPH1, OR4K2, A0A287AX26_PIG, NKX2-8, MTHFD2, IL18BP, TLNRD1, SLC2A11, LOC100516511, DAP3, LNPK, PTH1R, F5, TOPORS,
DUSP4, KLHDC4, ZNF335, POGLUT1, A0A5G2R693_PIG, ST3GAL5, TMEM42, ANKRD11, NUP35, ADAM28, GASK1A, DTNBP1, DUSP2, COX18, AKT1S1, ENC1, PARS2, A4GNT, SVEP1, PLD2, ASPN, PRKAA2, TUBGCP5, ST3GAL1, ZNF462,
RUFY4, PPP1R3B, GPC4, PDK4, BMI1, SEMA4A, FXN, PRKD1, LOC100515551, GRIA1, MAP4K1, TBC1D19, C1QL3, ZNG1, CD80, RAB4B, ssc-miR-28-5p, SHOX2, UBXN2A, RRP1B, PSAT1, BIN3, TESK2, UBXN8, PNKP,
ANAPC11, SPICE1, ARHGEF1, TMEM168, SH2D7, PNPO, S100A10, KLHDC7B, PRSS23, FHDC1, RASSF10, TRIM7, EEF2KMT, CUL5, RALGPS2, CDK14, ID1, ACVRL1, CDC34, RNF122, FAM221B, CFAP70, RECK, MIR133B, COASY,
TXNL4A, SHCBP1, NDUFAF7, ROBO2, CENPF, MRAS, LOC100154757, LGR4, CFL2, CTNNBIP1, SHROOM2, MAFK, LYPD1, CDH23, TOMM20L, EPHA2, VWA2, POU2AF1, TRMT1L, RPL10L, SIM1, SELP, NPR2, GTPBP4, TM6SF1,
NENF, FBLIM1, VRK2, LRRC19, LOC100522401, LOC100514986, FBXL6, LOC100516084, MIR9-1, MESP1, HMX2, RIMKLA, NIM1K, SCNM1, FANCI, C8G, ZDHHC18, IFFO2, NOC4L, ADCY2, FAM170B, DIO1, PTPRG, TAF6L, A0A287B6P1_PIG,
BIVM, KCNIP4, HYPK, KCND3, TNFRSF19, RFLNB, SFXN2, SLC67A2, LOC100523079, SLC16A7, ZNF536, GOLGA2, PPRC1, MRPL2, PCDH17, LRP11, ID4, STUB1, K7GLA3_PIG, MZT1, TTC5, KRT15, PGLYRP2, ZNF449, ANP32E,
GRAMD2A, DNAL1, EED, PERM1, PNO1, GFAP, RHBDD3, BCO1, C6H19orf18, IQSEC3, PMS2, NDUFAF2, ADAMTS8, P3H2, PDE1A, SOX11, ATP5ME, SLC16A6, PDZK1, PPP2R2C, TTK, ZBTB18, COMMD8, LOC102165849, TCHP,
CREB3L4, PPP1R8, PGLYRP1, FOXI2, TNN, CCDC102A, KIAA0930, GPATCH4, PPP1R14D, MIR1285, IL7, PPFIBP2, KCTD1, ITGB6, WRNIP1, UBE2B, KRIT1, PARD6G, BET1, SHPRH, RTP1, TAC4, AZIN2, CAMK1, FGF8,
ATP5MK, WIPI1, SLC22A3, RPUSD1, ENHO, ATOSB, EXOSC1, CLDN10, IHH, FAXDC2, RPL22L1, UBE2T, SLC66A3, A0A5G2R6Z1_PIG, PTCHD1, OSBPL10, PSMG4, A0A287AW63_PIG, MIR935, XYLT2, PAICS, CYP4F52, GHRL, AMBRA1, DCTN6,
EDDM3B, PWWP3B, WDR35, PIGV, GALNT9, AMELX, SYN2, SHB, EXOSC2, ACYP1, ILF3, MEOX1, MED27, PTPRJ, KLHDC8A, GGTA1, ADAMTS2, G6PC3, MIR105-2, SERAC1, MTMR14, LOC110258131, XKR4, SCYL3, RNF182,
SYK, CIDEA, PLCD4, RPAP3, RTCA, TBC1D22B, RNF20, TAF8, INTS11, WNT10B, EIF3M, CENPA, FAM20C, KDM1B, ITIH4, ZNF830, PCDH9, TRAFD1, SIRAL2, ZBTB24, GUCY2D, IL18R1, ADAP2, ETHE1, KIF24,
MAP3K14, METTL25B, SH2B1, LIN7B, DIS3L2, DHX8, F1S7L1_PIG, MIR505, SNRNP35, LCOR, CDC123, WDR38, PTPN21, RMC1, TIGAR, TTLL12, ATXN2L, DLC1, RUSC2, RBM41, PLXND1, ARID5A, USP11, NRG3, SLC38A11,
MUC20, FOS, POLL, MRPS30, RPS6KA5, ssc-miR-92a, TMEM51, ATP4B, LOC100124654, PRSS56, PFDN6, GSPT2, ITGA2B, C6orf62, FMN2, LCMT2, TIFA, SNTA1, HOXD4, IL12A, ENTREP3, SERPINA1, MX2, GON7, ZNF276,
KLHDC7A, PRDM6, NDUFAF6, MOGAT2, VWF, POP1, TEC, PEX14, CGN, APOE, LOC110259265, SLX4, TRMT61B, ASPHD2, CDKL2, GTF3C6, ZNF789, K7GKB8_PIG, SPRYD4, PRMT9, MRPS7, FTSJ3, KRT75, HSD17B1, METTL1,
NPAS3, OSR1, C4orf46, IGSF8, RAD54B, DLG2, ZNF512, SIRT5, SLC35E2, ZDHHC15, PHKB, LOC100151870, RARS2, INTS1, PNPLA4, ZNF572, CCBE1, SYNRG, SNX20, SLC25A34, ENTR1, SLC5A2, DPY19L4, WNT4, HOXB5,
DHTKD1, IL10RA, BCORL1, GEMIN5, MVK, CYP39A1, NTRK2, IRAG2, SEPHS1, FECH, CCL17, PCID2, ARHGAP25, NOS2, TTLL7, SCO2, NFKBIE, DLK2, FASTKD3, PRKAR1B, DMXL1, GRHL2, LRRC57, L3MBTL3, RBM15B,
CHM, UACA, ZNF239, ZNF268, NTN5, TTC21B, LIPG, VPS37D, EFR3B, ADORA1, PIK3R4, ART1, DCUN1D4, NIPAL4, RPL27, SLC45A2, RNF138, OAZ2, UBTF, CCDC69, CXCR6, EDA, SPRTN, PRF1, ZNF365,
PXDC1, RFTN1, PSMD14, ZBTB8A, SLC52A3, TLL2, NUDT16, NT5DC3, MAN2C1, XPO4, FRMPD2, PTPN7, ISCA2, DLL4, TBC1D20, CXCR4, TLE3, NEK3, LOC100621521, FBXO4, ALKBH2, CAPN9, AQP11, PCED1A, PBX3,
ASF1B, MAP3K12, TMEM102, KIAA1614, ASAP1, TSPAN6, DNPEP, TMEM201, GPR19, LARS2, KMT2B, TSPAN9, ACBD6, ZNF81, FOXD4, PLAC8, PDGFA, ATG9B, BOLA3, MTERF2, NR2F1, DHX30, PBK, CAPG, BLOC1S1,
ZNF143, MLXIPL, LOC102161654, ARHGAP6, PWP1, TBC1D32, STAT4, NGDN, CSKMT, WNT5B, RAC2, CCDC107, ANXA1, ATF5, SCCPDH, PRKDC, ATP6V1H, YEATS4, FAM169A, TM4SF18, LRCH2, CSTF2, FRG1, DDRGK1, COL21A1,
ZNF518A, ALDH1L1, COMMD2, KCTD6, RPL26L1, ANKS1A, IRF5, XPR1, NADK2, USP54, UTP20, SACK1D, IGFBP6, EEF2K, IYD, MED24, SBF1, STK16, TMEM222, WHAMM, TGM3, CCNE2, FAM81A, MAN2A2, PLEKHA2,
IL20RA, KRT25, CLDN17, TLN2, CIAO1, INA, ZBTB2, NUP42, C3orf18, FAM171B, SPSB3, TRPA1, IZUMO1R, SSRP1, GJB1, MTX1, PDK2, GPRC5C, ASL, PRAP1, SHISA2, ASXL1, RNF214, RAD51B, NUDT13,
SGMS1, AAAS, DNAJC27, KIFC3, WNT1, CMTR2, WDR6, DZIP1, CIAPIN1, NOXO1, LOC100155138, GAS6, HAS2, MYO1G, LIG4, TTL, A0A5G2QZE0_PIG, NEIL3, OSGEP, NRIP3, NELFB, SH2D6, TSFM, PPP3R1, A0A287AZS3_PIG,
F1S9H7_PIG, GADD45B, NUAK2, CCR10, POLI, CD209, ERICH1, USP18, PDPN, CLCN6, SAMD5, TADA1, LOC100520329, HPS5, HMGA2, ORAI1, LOC100154182, KCNH2, SLFNL1, TRABD, F1SUX2_PIG, CBX8, SNUPN, MUC4, GBE1,
NDUFB5, CYB561D1, MTCP1, RUNX1T1, PPAT, DNAJC21, NMNAT1, A0A5G2QDW9_PIG, IGSF5, FCMR, FAM110B, NARS2, TXNDC17, ZW10, COMTD1, OLFM1, CDH16, XRCC6, VPS52, MNX1, EBNA1BP2, SCAMP5, TESPA1, F1RI37_PIG, CDON,
PIP4P2, KLHL20, PAQR6, GGT7, A0A5G2QGQ9_PIG, PCGF3, KCTD10, AMPD3, ALKBH8, HAND1, NR1H4, HCRT, WDR87, C2orf72, PNPT1, PACS1, TLE2, IRGQ, KIF1C, LOC110255217, EGF, CLEC11A, BUD31, BBLN, MYL1,
ALDH1L2, FBXO22, LIPM, TRAPPC14, SH3BP5L, HGF, DSTYK, ACOX3, PWWP3A, RGP1, UCHL1, BICDL2, CD93, KCNJ16, BOK, EGFLAM, PENK, MIR181B-2, PIK3IP1, NLRC3, OLFML2B, LIMS2, FGF2, ALDH16A1, STX4,
CRYM, NUP188, SEC61A2, ZNF18, LAMTOR2, ADAMTS12, ABTB1, XRCC3, CTRB2, TEFM, LMTK1, ING1, HEYL, CARD10, FERMT1, CCDC61, STS-2, CHST4, SLC25A53, LTV1, BAG4, LOC110258642, PSMA5, SPHK1, DIS3,
C9orf152, NR4A2, NPAT, GZMK, ZC3H12D, MAP2K5, WNT7A, ARL6, ARHGAP30, MGAT4C, POGLUT3, LOC100738739, ZC3H12C, ZMAT5, EDNRA, KIF4A, CD40LG, TASOR2, CDX2, LOC100739499, KCNC3, HSPA12A, NEFL, TCHHL1, FAM117A,
MIR218-1, COL4A6, LRP8, NPTXR, FASTK, HS3ST3A1, FEM1C, NFYA, PTPA, TRMT2B, FOXF2, TCEAL4, MTMR9, ZNF23, MAMDC4, LRRC8C, ARHGEF15, SERPINB8, TBC1D1, OSGIN2, LOC106510284, TMEM109, COL4A2, DUOX1, TSPAN2,
LOC100521877, MFAP5, AVP, PCSK2, FOXRED2, C1RL, GTF3A, PCNP, UBE2O, RAB3IP, PRKN, CASP8, TUBAL3, WFDC3, KPNA7, CCT8L2, DENND4B, QSOX1, RADIL, ITGBL1, BTG3, TAGAP, BMP1, CLASRP, MTARC1,
SLC25A15, DDX55, KCTD17, FAM177A1, METTL5, PER1, SLC35H1, TENT5B, PNOC, NDUFA6, TNFAIP8, ESPNL, PRSS16, FAM193A, F12, XIRP2, FAH, PKNOX2, UNKL, ATP6V0A4, CCR1, HACL1, E2F5, CITED4, LRRC43,
GOLGA5, GDPD2, TELO2, JPH2, K7GRN6_PIG, FEN1, RMI1, A0A5G2RFA1_PIG, DCPS, DENND5B, PLK3, PPM1M, DLGAP2, BBS12, ZNF687, GRAP2, LGALS1, STK25, SLC12A8, BICRA, SFSWAP

Genes annotated directly: confidence 1, Array (4303):
NIPAL3 DDX3X EIF3I CD79B IL17D ARID4B RIPK2 GPC6 ADAMTSL3 CUTA TRARG1 BOC NAA15 EPHA7 SETDB2 RPL39 STXBP5 CCDC43 HAS1 SLC35B1 ACACA HDDC3 SORCS2 TMTC2 DGKQ
RBBP5 GALK1 PCSK1N PPIL4 CDYL MAPDA PARD3B ZFAND3 TET3 XRCC5 PPP6R2 DNAJC16 ALDH5A1 KLF4 CCL19 COPB2 GID8 AFG1L SRP54 TLCD3A CISD3 ATF3 NFS1 NGLY1 THRB
CIC LMO4-2 DROSHA RBSN CAPN15 IRF3 ZNF514 ANXA7 LHFPL4 ALG8 C1orf198 DEF8 AUP1 MTO1 CAND1 ATG9A MTFR1 PRPF40A TST DMPK NBEAL1 TPX2 MYCBP2 KAT6A NQO2
GTF2I XKR6 PDSS2 RHBDD1 NT5E GTF2A1 RGS10 SYCE2 TRADD PTPN1 WDR13 WDTC1 UBALD2 CAVIN3 SLC35B2 TBPL1 NUP85 MAB21L2 ASPNAT LYN STAG1 CDH17 CALU NAGK F8A1
MFN2 ST7 NCOR2 CDC5L CNOT2 TCEANC PRUNE2 RASGRP1 CEP68 TENM1 CD59 ADGRL2 ORC4 WLS LAMA4 FBXO32 NEMP2 DDX1 S100A6 ROCK1 DPY19L3 ARHGAP32 RPE DUSP5 FPGS
ZCCHC2 KAT14 BACH1 CPT1B NEMF UPP2 FGL2 LHPP RFX1 COL14A1 FYB1 CD79A TM7SF3 CHST3 RNF141 LOC100518170 TMEM127 PCNX4 RAB3GAP2 LTA WDR70 ST8SIA1 SCD BPNT2 ANKRD13C
MLLT3 ATAD2B CCT7 SACK1A AHNAK2 SGK3 PSIP1 ARID1A INTS12 PTGR1 AP5S1 PLOD1 UBE2C PI4KA KANSL1 SAP130 CDK5RAP2 UTP3 NIPAL1 TTC9C PAFAH2 CHD6 ITGB1 UPRT PPIL2
LAMTOR4 CAMK2G TOMM20 RPL3 JADE2 SLC61A1 SH3BGRL DOCK1 SEPTIN2 ZBTB33 NNT K7GNK3_PIG NCBP2 LOC100513291 S100A11 NOX1 RSF1 DNAJB2 INPP5F DCAKD EIF1AD MRPL39 SLC45A3 TRMT112 ZC3H14
SELENON LSM14A HID1 RABGAP1L TRMT10A CKAP2L CALCRL STIL OPHN1 USF3 SCRN2 GGCX COX10 CDS1 USP1 PRKG2 ALPK1 OXR1 GRIPAP1 SET LRAT COX5B MYH14 NPC1L1 RNF41
DDX42 PIP4P1 TADA2A ELF2 SP110 CCT8 SEC14L1 PLCH1 FAM135A ABCC9 RNF7 GLB1L MICAL3 TBC1D13 ACAT2 ssc-miR-455-3p KTI12 PRPF3 UBE3B MRPL19 PAXBP1 RANBP3 A0A5G2QED1_PIG ZMYND8 SLC25A37
SENP5 PPP6R3 GGNBP2 STX7 RUFY2 DIP2C PGM2 NPEPL1 RNF167 ZNF70 SDC1 CD8A HECTD1 FOXP3 TARDBP AMT GATAD2B PEPD FAM234A LRRC1 EMC8 LOC100522569 CHI3L1 PHF2 ALG2
ZC3H13 COPS5 PDLIM5 ZFP64 KDM5B MEMO1 ZFHX3 GMNN MAP2K4 NHERF2 TP53INP2 METTL4 HM13 ERO1B FAR1 A2M POF1B BCAT1 FAT3 YIPF1 SGPP1 A0A286ZS34_PIG ELL2 SIGIRR ZFYVE1
ACVR2A PARP8 RPL24 WDR11 PIH1D1 AGT PDCL ACADVL WDR55 TRAPPC13 SPON1 PITPNA CHGA ARHGEF26 MAP1LC3B ALMS1 AOPEP SLC2A5 BBC3 VKORC1L1 SI ST6GALNAC6 RASGRP3 CNPPD1 CAPZA1
NRROS CRAMP1 RPLP1 DLD AK2 ANKRD27 NDUFAF1 TCN2 CBFA2T2 NRSN2 FNBP1 IGFBP4 NDUFB9 MAD2L1 GARRE1 TERF1 ZNF664 PLCG2 TNPO3 SLCO2A1 LMF1 TLR2 MTTP VTN ARL8B
SIDT1 ZBTB11 PON2 CDKN2A CDC14A ADCY5 ZBTB43 FXYD7 EPC2 PRDM12 NCOA7 NAA50 ANAPC13 RTN4IP1 CUX2 FBRSL1 NPL DHX32 DDAH1 PABIR2 CTDSP2 A0A5G2RNA6_PIG CCRL2 MFGE8 GTF2B
NLK MEF2A NT5DC1 TLDC2 CDK20 C20orf194 FAR2 NUDT21 BTBD1 CCDC47 COQ4 PSPC1 MOV10 MRPL48 DAG1 DYNC1LI2 ITGA9 SH3PXD2B PREB GCLM CACNB2 NR1H2 TMEM39A SMAD2 VAX1
KDM3A PEX13 RPS23 SUCLG2 ATP6V1D TNFRSF1A BST1 UBR3 LOC100737265 CDAN1 RAB11FIP2 HECTD2 POLR1H FBXO30 NHLRC2 PPP1R12B ORMDL3 FAABTP SEM1 SRPRB TGFBR1 RAPGEF1 PARP16 IFT172 CLIC5
TFB1M PRRT1 EFTUD2 VEZT HEATR5A ATP5MC3 SULF2 MYO7B POFUT4 PRKAR2B RNF13 LMO3 ORAI3 SPOP RAB18 BNIP2 FAM199X F1S0K0_PIG CD48 CREB1 CABIN1 PEBP1 TMEM176B MYSM1 EDC4
GRAMD1C EIF2AK3 TRIM8 KCNIP2 DDIT3 HERC4 MAPKAPK3 MFAP3 CADM1 MAT2B REEP6 PIP5K1A FLT3 GLYCTK PREX2 TRIM9 TDG UBR2 ADPGK TSPAN14 RPP40 ANKRD46 MIR182 ARHGEF16 RBM27
C1orf74 KYAT3 UNC5B PLOD3 TMEM184A GCN1 PFAS PRPF4 CAMTA2 TSNAX DNAJA3 LDLRAP1 SRBD1 CPXM2 MMP14 GATA6 CXorf21 CPSF4 BRD10 EMSY HBS1L VEZF1 SPATS2 PHETA1 MRPL1
PABPC1L VTA1 CDK18 ATP1B3 SMARCA4 SPNS2 PACSIN2 TAX1BP3 SYTL5 PAG1 MAP4K3 STYK1 ICE1 CLK2 TYMS GRIN2C LOC100736566 TRAF1 SACK1B ZNF518B DDX60 NSDHL CDC26 OBSL1 WWP2
LRRC47 SNX14 SLC6A19 DCAF8 GAL3ST1 RALY AHCY TMX1 GIGYF2 A0A5G2QE41_PIG NXF1 GALE TMEM184B BCL9 NEK9 DUSP18 NREP MTOR WDR43 ARHGEF17 ADO DET1 NGEF HPGD CC2D2A
BIN1 SLC10A3 ERGIC3 LRP10 CCDC50 MKRN1 TMED3 C5orf24 ST6GALNAC2 PSMD6 ENSA HDGF ARPC5L HCLS1 ACADM RBM18 CLN8 TET1 RPL7 TCFL5 ECHDC2 CTDSPL SELENOT TBXAS1 DNASE1L3
EP400 MMS22L TMX3 EPS8 RELCH PEX19 EFCAB14 LPIN1 PDE1C SLC6A4 ZMYND11 CYTH4 MRPL45 CPED1 ATRNL1 ESF1 ZNF24 BTRC TCTN1 POLR2H CLN6 CD63 CWC22 SCAF8 CMTM6
KCNN3 TAB3 FITM2 ARID4A MAP3K9 MGP PRMT1 DOC2A RSRC2 LOC100620521 PDCD11 TNFSF15 HS1BP3 KHK KCTD20 COPS2 RPL32 RNF224 HDGFL3 GABBR1 YIPF2 MAP3K13 RING1 ERBB4 KIF7
CNIH1 PRKAR1A NAB2 ZNF516 CCL11 PI3 KCNJ13 RER1 AP3S2 INPP4A RALGAPA1 PEX11A PHC3 GINM1 GLYR1 TBC1D15 FBH1 PPHLN1 RCHY1 CRYBB3 SMAP1 PDE9A DLAT LOC100156664 RBM17
GUCD1 SLC5A4 OAF CORO6 DNAJC1 RAD21 LXN UBASH3B SEPTIN11 SEC16B RBMS1 PTPN14 INTS14 UGP2 HNRNPD BCL11A USP45 SLC25A27 ABTB3 AHCYL1 VSIR LRATD2 ANKRD9 ABHD13 COPG2
SEPTIN1 PHGDH PROM1 ESCO1 PLPBP HIP1R ANLN CCDC97 ADRA2A GRSF1 GOLIM4 VPS13B LSMEM2 IP6K1 IFT46 AP1S2 GK5 SLA-DMB MOSPD3 PDAP1 FAM168A RPL21 CDCA7L TMCC1 ABCB1
ANAPC1 SGSM1 RASAL2 CLPX PITPNM2 STOX2 INPP5A ARF3 IRF6 SLC8A1 MGST3 OTUD4 TMEM98 EIF2B1 MEP1B MET B4GAT1 IDH3B PLEKHA1 CEP295 IBTK PUS1 SLC41A2 SFMBT2 CHD2
PPP2R5C APCDD1L SPAG5 ATG13 CDK13 OGFRL1 PAPSS2 N4BP2 UBLCP1 SMARCA2 USP40 SUPT5H ACSS3 ZBTB20 SRRT MED12L SLC9A6 XRN1 RBBP7 LOC100515643 PHACTR3 LPAR1 IPO8 ARRB1 GALNT1

Identifier: BTO:0000365
Parent terms: part of small intestine
